Gene set: MP_DECREASED_GLOMERULAR_CAPILLARY_NUMBER
Species: Mus musculus
Database: MSigDB 2026.2.Mm, Mammalian Phenotype Ontology
Description: reduced number of the small branching blood vessels in the kidney glomerulus that receives blood from the kidney afferent arterioles
Exact source: MP:0011359

Members (8):
- Fbln1 (fibulin 1)
- Foxc2 (forkhead box C2)
- Gdnf (glial cell line derived neurotrophic factor)
- Itga3 (integrin alpha 3)
- Pdgfrb (platelet derived growth factor receptor, beta polypeptide)
- Pkhd1 (polycystic kidney and hepatic disease 1)
- Rrm2b (ribonucleotide reductase M2 B (TP53 inducible))
- Vegfa (vascular endothelial growth factor A)
